Organism: Saccharomyces cerevisiae
Source: YeastEnrichr library GO Cellular Component 2018
Set type: genes annotated to a Gene Ontology cellular component

Genes (17):
AI3, AI4, AI5_ALPHA, COX1, COX12, COX13, COX2, COX26, COX3, COX4, COX5A, COX5B, COX6, COX7, COX8, COX9, MTC3

Gene list: mitochondrial respiratory chain complex IV (GO:0005751)
